abnormal circulating protein level
Rattus norvegicus, Rat Genome Database, Mammalian Phenotype annotations

anomaly in the amount in the blood of any of the macromolecules consisting of long chains of amino acids in peptide linkage

Identifier: MP:0005416
Synonyms: abnormal blood protein level
Parent terms: is a abnormal protein level; is a abnormal blood homeostasis
Child terms with annotated genes: abnormal circulating serum albumin level (6); abnormal circulating enzyme level (16); abnormal glycosylated hemoglobin level (1); abnormal circulating cytokine level (7); abnormal circulating total protein level (2); abnormal circulating transferrin level (1); abnormal circulating factor VIII level (1); increased circulating protein level (16); decreased circulating protein level (15); abnormal circulating ceruloplasmin level (1); abnormal circulating troponin level (2); abnormal circulating myoglobin level (2); abnormal circulating von Willebrand factor level (1); abnormal circulating C-peptide level (1)

Genes whose perturbation gives this phenotype (1):
- Cftr (CF transmembrane conductance regulator): PMID:24608905

Further genes annotated to more specific terms (25):
Adora2b Ahr Alb Arsb Atp7b Cfb Cp Csf1r Dmd Dpp4 F8 Gja8 Gla Hsd11b2 Htr7 Il1rl2 Il36rn Lamp2 Lepr Lrrk2 Mc4r P2ry2 Rarres2 Ren Vwf
